# clioquinol CTD 00006162

Organism: Homo sapiens
Source: Enrichr library DSigDB
Set type: genes related to a drug: targets, kinase assay hits, perturbation signatures and literature links
Resource: http://tanlab.ucdenver.edu/DSigDB/DSigDBv1.0/

Genes (82):
AGO2, AHR, AK1, AKT1, ALDH1A1, APLNR, APP, AR, ATM, BAZ2B, BNIP3L, CASP1, CASP3, CCR6, CDKN1A, CXCR6, CYP19A1, CYP1A2, DCP1B, DICER1, DRD3, DROSHA, EGFR, EGLN1, EGLN2,
EGR1, EHMT2, EIF4E, EPO, ESR1, FN1, GADD45A, H2AX, HCRTR1, HIF1A, HIF1AN, HIF3A, HSP90AA1, HSPB1, HTT, ITGA2, ITGA5, KDM4A, KDM4E, MAPK1, MAPK3, MAPK8, MDM2, MDM4, MIF,
MIR130A, MIR15A, MIR223, MIR29A, MMP2, MMP3, NFE2L2, NLRP1, NLRP3, NOD1, NOD2, NR1H4, NR3C1, OPRK1, P4HA2, PAX8, PGK1, PLA2G7, PPARD, PPP1CA, RBBP8, SIX1, SLC12A5, SMAD3, SRC,
SULT1A3, TDP1, TNF, TP53, VDR, VEGFA, VOPP1
